Organism: Homo sapiens
Source: Harmonizome dataset GeneRIF Biological Term Annotations
Set type: biological term
Association: gene-biological term associations from literature-supported statements describing functions of genes
Measurement: association by literature curation

Genes (7):
LMX1B, RET, ALDH1A1, OTX2, TH, HMOX1, ATXN7

Gene list: mesencephalic
